# photoreceptor cell maintenance

Organism: Danio rerio
Source: Gene Ontology annotations
Aspect: biological process
Evidence codes: IBA biological aspect of ancestor; IEA electronic annotation; IGI genetic interaction; IMP mutant phenotype; ISS sequence or structural similarity

Any process preventing the degeneration of the photoreceptor, a specialized cell type that is sensitive to light.

Genes annotated directly (26):
- bbs2 (Bardet-Biedl syndrome 2): acts upstream of or within, IMP PMID:33324636
- cep290 (centrosomal protein 290): acts upstream of or within, IMP PMID:30970040
- dctn2 (dynactin subunit 2): acts upstream of or within, IMP PMID:19666822
- emc3 (ER membrane protein complex subunit 3): acts upstream of or within, IMP PMID:15716502; IMP PMID:9151740; IMP PMID:9667001
- eys (EGF-like photoreceptor maintenance factor): acts upstream of or within, IMP PMID:27737822; IMP PMID:28378834
- ift122 (intraflagellar transport 122 homolog (Chlamydomonas)): acts upstream of or within, IMP PMID:27681595
- ift172 (intraflagellar transport 172): acts upstream of or within, IMP PMID:15716491
- ift38 (intraflagellar transport 38): acts upstream of or within, IMP PMID:24970261
- ift57 (intraflagellar transport 57 homolog (Chlamydomonas)): acts upstream of or within, IMP PMID:15182712; IMP PMID:15716491
- ift74 (intraflagellar transport 74): acts upstream of or within, IMP PMID:34502236
- ift88 (intraflagellar transport 88 homolog): acts upstream of or within, IMP PMID:15182712; IMP PMID:22485131; IMP PMID:34502236
- kif3a (kinesin family member 3A): acts upstream of or within, IMP PMID:34502236
- lca5 (lebercilin LCA5): involved in, IMP PMID:31348989
- napbb (N-ethylmaleimide-sensitive factor attachment protein, beta b): acts upstream of or within, IGI with ZFIN:ZDB-GENO-090416-5 PMID:23725763
- nr2e3 (nuclear receptor subfamily 2, group E, member 3): involved in, IMP PMID:30684641
- nrf1 (nuclear respiratory factor 1): acts upstream of or within, IMP PMID:9778497
- nxnl1 (nucleoredoxin like 1): involved in, IEA; ISS
- pafah1b1b (platelet-activating factor acetylhydrolase 1b, regulatory subunit 1b): acts upstream of or within, IMP PMID:17785424
- pomt2 (protein-O-mannosyltransferase 2): acts upstream of or within, IMP PMID:36499139
- rp2 (RP2 activator of ARL3 GTPase): acts upstream of or within, IMP PMID:28209709
- shha (sonic hedgehog signaling molecule a): acts upstream of or within, IMP PMID:18502998
- stra6l (STRA6-like): acts upstream of or within, IMP PMID:29176573; IMP PMID:32365517
- syne2a (spectrin repeat containing, nuclear envelope 2a): acts upstream of or within, IMP PMID:17785424
- tmem216 (transmembrane protein 216): involved in, IMP PMID:32687549
- ush2a (Usher syndrome 2A (autosomal recessive, mild)): acts upstream of or within, IMP PMID:37813209
- usp45 (ubiquitin specific peptidase 45): involved in, IMP PMID:30573563

Genes annotated directly: involved in, IBA (6):
- bbs12 (Bardet-Biedl syndrome 12)
- dram2a (DNA damage regulated autophagy modulator 2a)
- dram2b (DNA damage regulated autophagy modulator 2b)
- rp1l1a (rp1 like 1a)
- rp1l1b (rp1 like 1b)
- spata7 (spermatogenesis associated 7)

Identifier: GO:0045494
Parent terms: is a multicellular organismal process; part of retina homeostasis
